# transaldolase activity

Organism: Schizosaccharomyces pombe
Source: Gene Ontology annotations
Aspect: molecular function
Evidence codes: EXP inferred from experiment; IBA biological aspect of ancestor; IEA electronic annotation

Catalysis of the reaction: sedoheptulose 7-phosphate + D-glyceraldehyde 3-phosphate = D-erythrose 4-phosphate + D-fructose 6-phosphate.

Genes annotated directly (1):
- tal1 (transaldolase): enables, EXP (part of pentose-phosphate shunt, non-oxidative branch) PMID:9872416; IEA; IBA

Identifier: GO:0004801
Synonyms: sedoheptulose-7-phosphate:D-glyceraldehyde-3-phosphate glyceronetransferase activity
Parent terms: is a transketolase or transaldolase activity
